# cAMP biosynthetic process

Organism: Dictyostelium discoideum
Source: Gene Ontology annotations
Aspect: biological process
Evidence codes: IBA biological aspect of ancestor

The chemical reactions and pathways resulting in the formation of the nucleotide cAMP (cyclic AMP, adenosine 3',5'-cyclophosphate).

Genes annotated directly (3):
- DDB_G0283015 (hypothetical protein): involved in, IBA
- acrA (adenylate cyclase): involved in, IBA
- acaA (adenylate cyclase): involved in, IBA

Identifier: GO:0006171
Synonyms: 3',5' cAMP biosynthesis; 3',5' cAMP biosynthetic process; 3',5'-cAMP biosynthesis; 3',5'-cAMP biosynthetic process; adenosine 3',5'-cyclophosphate biosynthesis; adenosine 3',5'-cyclophosphate biosynthetic process
Parent terms: is a purine ribonucleotide biosynthetic process; is a cyclic nucleotide biosynthetic process; is a cAMP metabolic process
